Gene list: PMC7598260 F7
Species: Homo sapiens
Database: Enrichr library PFOCR Pathways 2023
Study: PMC7598260
Set type: genes read from a pathway figure of a published paper
Resource: https://pfocr.wikipathways.org/

Genes (25):
- ACY3 (aminoacylase 3)
- ARG1 (arginase 1)
- ARG2 (arginase 2)
- ASL (argininosuccinate lyase)
- ASNS (asparagine synthetase (glutamine-hydrolyzing))
- ASPA (aspartoacylase)
- CSTA (cystatin A)
- CSTA1
- CSTA2
- CSTDC4
- DHPS (deoxyhypusine synthase)
- GGT1 (gamma-glutamyltransferase 1)
- GPX3 (glutathione peroxidase 3)
- GPX4 (glutathione peroxidase 4)
- GPX6 (glutathione peroxidase 6)
- GPX7 (glutathione peroxidase 7)
- GSR (glutathione-disulfide reductase)
- NAGS (N-acetylglutamate synthase)
- NARS1 (asparaginyl-tRNA synthetase 1)
- NARS2 (asparaginyl-tRNA synthetase 2, mitochondrial)
- NOS3 (nitric oxide synthase 3)
- RARS1 (arginyl-tRNA synthetase 1)
- SMS (spermine synthase)
- SMS-PS
- SRM (spermidine synthase)
